Organism: Homo sapiens
Source: Enrichr library PFOCR Pathways 2023
Set type: genes read from a pathway figure of a published paper
Resource: https://pfocr.wikipathways.org/

Genes (29):
G6PDX, NDUFV2, NDUFB7, NDUFS8, PGAM1, CS, UQCRC1, LDHC, PRDX1, PGAM4, MT-ND5, ALDOC, COX5A, MT-CO2, ALDOA, G6PD, GPX3, LDHB, NDUFA7, ACO2, TALDO1, CAT, SOD1, COX6B1, SDHB,
PRDX4, PRDX6, HK2, PKM

Gene set: PMC5821407 F4
Study: PMC5821407
